Organism: Rattus norvegicus
Source: Alliance of Genome Resources disease annotations
Evidence codes: IEA electronic annotation

Associated genes (1):
- Pou1f1 (POU class 1 homeobox 1): implicated via orthology, IEA based on POU1F1 (Hsa)

Disease: combined or isolated pituitary hormone deficiency 1
A combined pituitary hormone deficiency that has material basis in homozygous, compound heterozygous, or heterozygous mutation in the POU1F1 gene on chromosome 3p11.
Identifier: DOID:0061019
Synonyms: Combined Pituitary Hormone Deficiency 1; combined pituitary hormone deficiency, dominant/recessive; CPHD1
Parent terms: is a autosomal dominant disease; is a autosomal recessive disease; is a Facies; is a Multiple Abnormalities; is a combined pituitary hormone deficiency
